RPL34
Homo sapiens, Harmonizome dataset Pathway Commons Protein-Protein Interactions

ribosomal protein L34. Ribosomes, the organelles that catalyze protein synthesis, consist of a small 40S subunit and a large 60S subunit. Together these subunits are composed of 4 RNA species and approximately 80 structurally distinct proteins. This gene encodes a ribosomal protein that is a component of the 60S subunit. The protein belongs to the L34E family of ribosomal proteins. It is located in the cytoplasm. This gene originally was thought to be located at 17q21, but it has been mapped to 4q. Transcript variants derived from alternative splicing, alternative transcription initiation sites, and/or alternative polyadenylation exist; these variants encode the same protein. As is typical for genes encoding ribosomal proteins, there are multiple processed pseudogenes of this gene dispersed through the genome. [provided by RefSeq, Jul 2008] (NCBI Entrez Gene Database, 6164)

Link: http://www.ncbi.nlm.nih.gov/gene/6164
Set type: interacting protein
Association: protein-protein associations from low-throughput or high-throughput protein-protein interaction data
Measurement: association by data aggregation

Genes (585):
HNRNPM, KRT5, RPL35, DLST, PFN1, KPNA2, KARS1, XRN2, HNRNPK, RPS15A, THOC6, H2BC7, SRSF11, PSTPIP1, RPL4, SLC25A5, PAIP2, RPL18, KRT13, SRSF5, TFG, POTEE, IMPDH2, ACTG2, RCC2,
EIF2S3, H2AC25, MOV10, TIAL1, NACA, INTS15, HDGF, CARM1, GTPBP4, FUS, RNF2, RRP1B, RPL32, DAPK3, RFC4, POLDIP3, RPL27, ACTB, PPP2R1A, SSR4, H3-3A, ACTBL2, HSP90AA2P, RRP1, KRT80,
RTRAF, RPS10, HSPD1, RCN2, VSIG8, POLR2E, H2BC21, HSPE1, NOM1, RPL22, LARP1, TRIM21, SRSF7, FBL, ILF2, YWHAZ, CDC5L, GUCY2F, U2AF1, PLOD1, HADHB, PHGDH, RPL15, H3-4, PCMT1,
FTO, HNRNPH1, TUFM, SPCS3, H4C6, TRIM45, RBMX, STAU1, PLOD3, NFKB1, CNBP, DOK1, NAP1L1, HNRNPC, EEF1A1, IPO5, RPL10, KRT78, TSR2, H2BC26, RPLP0, DDX5, MARS1, RPL13, DDX47,
EMD, ALYREF, C1QBP, RPL6, HSD17B10, RPS26, RPL19, DSG4, H1-4, BCL2L2-PABPN1, CUL1, HDAC2, RPS25, PDCD6, GAPDH, KRT1, DSP, SERPINB3, SEC23B, TUBA4A, NIPSNAP2, RPL23A, TSR1, SSB, TUBA1C,
PKP1, GARS1, PHB1, ILF3, ACTA2, ATAD3A, RPS3, EPRS1, HSPA6, HNRNPH3, STBD1, TGM3, SMARCC2, H1-10, CCT3, INTS13, NAP1L4, CLTC, LDHB, RPS19, EEF2, CCT2, UBA52, RCBTB1, EEF1A1P5,
PLRG1, SRPK1, NPM1, CDK4, RPS3A, KRT76, RBM28, RPS21, SRSF6, GRPEL1, PPP1CC, RPS24, PCCA, S100A9, RPLP2, RPL7, DIMT1, HSPA8, LANCL1, NIPSNAP1, PRKCI, HSPA5, EXOSC2, U2AF2, ALDH3A2,
PWP2, MAGEB2, EIF2B4, KRT14, CSTA, RPL17, IRGQ, EBNA1BP2, TRIM28, DAP3, ANK2, SNRPE, FAU, DDX24, GABARAP, MIF, KRT33B, YWHAE, SPTAN1, DDX56, CAND1, RBMXL2, KRT6A, ABCF1, EEF1B2,
CDSN, ELAVL1, H2BC9, PRPH, FTSJ3, NUDT21, SDHA, PSPC1, CAPZB, ATP6V1G2, RPS7, TUBB1, SNRPA, TUT4, PUF60, LUC7L2, SSRP1, RPL37A, ACAT1, H2BC5, AGO2, KRT10, KRT16, RFC2, SPCS2,
TRA2A, RAE1, MTPN, EIF1AX, RPS16, ATG3, RPL10L, HDAC1, RPL18A, SNRPC, PRKDC, UBA5, RPL11, CHLSN, HNRNPU, CLTCL1, H3C15, XRCC5, HACD3, RPS18, SNRPF, PDXK, AGL, NEK9, MPP2,
SERBP1, DHX36, SRSF2, RPL30, IGF2BP1, WBP2, GM2A, KYAT3, RPSA, KHSRP, AAK1, H2AC4, SPCS1, DDX21, DHX30, PDIA3, PYGL, RPL21, MCCC2, PRPF38B, RSL1D1, HADHA, EEF1A2, SNRNP27, KRT24,
ATXN2L, CALR, IGF2BP3, H2AC13, GFAP, GNL3, RPL36A, KRT3, RPL36AL, MCCC1, LIN7A, SYNCRIP, POLRMT, DDX3X, STIP1, SEC11C, UNC80, PFN2, DDX1, XRCC6, KIF2A, PWP1, RTCB, HNRNPA2B1, PRDX2,
RPS11, SFPQ, UPF1, PEBP1, TUBB4B, SEC23A, TSLIG3A, ADAR, EIF5B, INTS10, BRIX1, MAX, HNRNPR, GABARAPL2, PHB2, RPL13AP3, RPLP1, EIF2AK2, H2BC3, RPS12, LDHA, PABPN1, TMEM160, GTPBP1, DSG1,
PAICS, DPF2, TCP1, AHSA1, RPL23, TMPO, RPL3, HSPB1, MATR3, HNRNPD, RPL13A, H2BC18, CAD, SNRPB, MRTO4, H2BC14, SSR1, RANBP2, CCT6A, NOC3L, TXN, SRP9, ZC3HAV1, DYNC1LI1, ZBTB1,
ZNF346, SNRNP70, EIF4A1, POTEF, TUBA1A, EEF1G, HNRNPA1, JUP, GTF3C3, WDR62, SNRPG, INTS14, H1-2, TARDBP, RPL24, RPL26L1, PURA, DYNC2H1, NUDT1, LRRC15, RPL35A, G3BP2, H2AC6, STRAP, P4HB,
PTBP1, PRDX4, NUP210, RPL27A, RPL10A, HSPA4, YBX3, TNRC6B, SSBP1, RPS2, RPS13, CDK2, H3C2, HNRNPF, RPL7A, PDIA6, KRT35, C18orf32, HNRNPAB, KEAP1, SNRPD3, KRT31, PGAM5, WDR5, PRDX1,
TBC1D2B, RPL31, BMS1, HSPA1B, GPC6, RPS20, RPS9, RPL12, WDR36, APP, H2BC15, HSPA1L, HSP90AB1, ATG4B, EIF2S1, RPL38, SRSF10, RPL28, GPI, RFC1, RPA1, HSPA7, HNRNPL, ARG1, HSPA9,
HSPA4L, KRT9, H2AJ, ZNF638, ENO1, H2BC12L, NEDD4, RPL14, MAP1B, RPTN, NOP2, CDK5, CDK1, EFTUD2, RPS23, DHX15, TTBK2, TOP1, MDH2, DNAJA1, LRRC59, SNRPD1, ATG7, DHX9, DOK7,
KRT2, PABPC1, EXOSC10, RBM39, GRWD1, NUP88, HSP90B1, RO60, SF3B4, MYBBP1A, HYOU1, HSPH1, SEC24C, EIF6, TMC1, SERPINH1, SUB1, SLC25A3, PRDX6, DAZAP1, ALB, VIM, SQSTM1, AAMP, TIA1,
YAE1, SMARCB1, CANX, H2AC20, EWSR1, KRT82, SRSF4, RPS17, H2AC19, CPSF6, PPP3CB, SMC1A, HNRNPA0, SUPT16H, H2BC12, RBBP4, ATG16L1, PABPC4, ATP5F1A, H2AC12, UBL4A, PACS1, SNRNP200, DUT, KRT85,
SMC3, SPTBN1, SNRPD2, KRT75, PPIA, STRBP, LGALS3BP, PKM, CKB, CUL3, PRPF6, RANBP6, ATP5F1B, KRT6C, ANKFY1, AGO1, HNRNPA3, DGAT2L7P, RPS4X, RFC5, H2BC11, SRSF1, EXOSC6, DDX17, PRKRA,
SMARCA4, RBM34, PSIP1, EXOSC3, HSP90AA1, ENO2, RPL26, PAN2, KRT71, CCT7, TRAP1, TGM1, PRMT1, CTPS1, LRRK2, SRSF3, HNRNPH2, YBX1, H2BC13, PRPF19, SMARCC1, H2BC17, CHTOP, G3BP1, WDR77,
PCCB, RPS8, TUBB, GSTP1, H2AC7, FLG2, NUCLEOLIN, RPL5, KRT77, C8orf33, CKAP4, AZGP1, SEC11A, RAB11FIP5, KRT6B, NBR1, LYAR, DNAJC10, RPS6, HNRNPUL1, FARSB, RPL8, H2AC14, RPS5, DDX50,
RBM4B, UBC, RPL36, CTSA, PARP1, PRDX3, HNRNPDL, DDX6, NCBP1, TAF15
